Disease: peroxisome biogenesis disorder 10B
Species: Xenopus tropicalis
Database: Alliance of Genome Resources disease annotations
Description: A peroxisomal biogenesis disorder that is characterized by the overlapping phenotypes of neonatal adrenoleukodystrophy and infantile Refsum disease and that has material basis in compound heterozygous mutation in the PEX3 gene on chromosome 6q24.
Identifier: DOID:0081440
Synonyms: PBD10B
Parent terms: is a autosomal recessive disease; is a peroxisomal biogenesis disorder
Evidence codes: IEA electronic annotation

Associated genes (1):
- pex3 (peroxisomal biogenesis factor 3): implicated via orthology, IEA based on PEX3 (Hsa)
